Set: PL-21
Species: Homo sapiens
Database: Harmonizome dataset Sanger Dependency Map Cancer Cell Line Proteomics
Description: cell line derived from Acute Myeloid Leukemia Tumour (Cell Model Passports, SIDM00450)
Link: https://cellmodelpassports.sanger.ac.uk/passports/SIDM00450
Set type: cell line
Association: gene-cell line associations by differential expression of genes across cell lines
Measurement: protein expression by mass spectrometry

Higher abundance (99):
RPL3 GNPDA1 SAMD9 USP24 MAP7 CHMP7 MOV10 ABCB10 PDS5B IRAK4 CWC27 HELZ SEC24D HACD3 MAD2L1 MAPK14 CYP51A1 DHX38 ANTXR1 ETFDH EMC8 RPL4 TTC4 XPO5 RPL6
GNB1L LOC100129636 CAB39 SEC24C EIF3L RHEB DPF2 RFC5 EML6 MTMR14 TFCP2 ARPC4 CUX1 LOC105371242 ETV6 IPO9 AATF DCAF7 GNL1 PPP1R8 MEF2D MYLK ARL8B IPO8 AP1G1
LRBA KCTD1 CALHM2 FAAH TMSB4Y PVOP2 CEP295NL IER3IP1 RPS23 RUFY1 PRMT1 ARPC2 CCNA2 RPF2 GNPAT HSD17B11 ARL8A METTL16 SYMPK LYZ CDC123 VAMP8 TBCD GTSE1 CENPB
PPWD1 USP19 UBTD1 RBBP6 DHX36 EIF4A2 LIG4 RAB3D PCID2 CNOT7 DPM1 AP1M1 CTSG ATG7 NAA40 RPS9 PPP4R2 TPP2 PFKL PSMD3 LCLAT1 TOP2B STAG2 EIF4A1

Lower abundance (99):
- ADAMTS12 (ADAM metallopeptidase with thrombospondin type 1 motif 12)
- AKAP8 (A-kinase anchoring protein 8)
- AMFR (autocrine motility factor receptor)
- ANXA2 (annexin A2)
- BANF1 (barrier to autointegration nuclear assembly factor 1)
- C1QBP (complement C1q binding protein)
- CDC73 (cell division cycle 73)
- CHD6 (chromodomain helicase DNA binding protein 6)
- CIRBP (cold inducible RNA binding protein)
- CNPY2 (canopy FGF signaling regulator 2)
- COX5A (cytochrome c oxidase subunit 5A)
- DDX54 (DEAD-box helicase 54)
- DIABLO (diablo IAP-binding mitochondrial protein)
- DLST (dihydrolipoamide S-succinyltransferase)
- DYNC1I2 (dynein cytoplasmic 1 intermediate chain 2)
- EFCAB5 (EF-hand calcium binding domain 5)
- EIF1 (eukaryotic translation initiation factor 1)
- ERH (ERH mRNA splicing and mitosis factor)
- FXN (frataxin)
- GADD45GIP1 (GADD45G interacting protein 1)
- GLRX5 (glutaredoxin 5)
- GPATCH4 (G-patch domain containing 4 (gene/pseudogene))
- GTF3C1 (general transcription factor IIIC subunit 1)
- HAS1 (hyaluronan synthase 1)
- HNRNPAB (heterogeneous nuclear ribonucleoprotein A/B)
- HNRNPC (heterogeneous nuclear ribonucleoprotein C)
- HNRNPDL (heterogeneous nuclear ribonucleoprotein D like)
- HNRNPH1 (heterogeneous nuclear ribonucleoprotein H1)
- HNRNPH3 (heterogeneous nuclear ribonucleoprotein H3)
- HSPA9 (heat shock protein family A (Hsp70) member 9)
- HSPD1 (heat shock protein family D (Hsp60) member 1)
- HTRA2 (HtrA serine peptidase 2)
- INTS2 (integrator complex subunit 2)
- IVD (isovaleryl-CoA dehydrogenase)
- KMT2C (lysine methyltransferase 2C)
- LOC102724978
- LOC105374084
- LRRC59 (leucine rich repeat containing 59)
- LSM3 (LSM3 homolog, U6 small nuclear RNA and mRNA degradation associated)
- MAN2C1 (mannosidase alpha class 2C member 1)
- MATR3 (matrin 3)
- MECP2 (methyl-CpG binding protein 2)
- MPHOSPH10 (M-phase phosphoprotein 10)
- MRFAP1 (Morf4 family associated protein 1)
- MRPL11 (mitochondrial ribosomal protein L11)
- MRPL12 (mitochondrial ribosomal protein L12)
- MRPL18 (mitochondrial ribosomal protein L18)
- MRPL28 (mitochondrial ribosomal protein L28)
- MRPL43 (mitochondrial ribosomal protein L43)
- MRPL44 (mitochondrial ribosomal protein L44)
- MRPL49 (mitochondrial ribosomal protein L49)
- MRPL50 (mitochondrial ribosomal protein L50)
- MRPL53 (mitochondrial ribosomal protein L53)
- MRPL54 (mitochondrial ribosomal protein L54)
- MRPS14 (mitochondrial ribosomal protein S14)
- MRPS23 (mitochondrial ribosomal protein S23)
- MYOF (myoferlin)
- NDUFA2 (NADH:ubiquinone oxidoreductase subunit A2)
- NDUFA5 (NADH:ubiquinone oxidoreductase subunit A5)
- NDUFAB1 (NADH:ubiquinone oxidoreductase subunit AB1)
- NDUFAF3 (NADH:ubiquinone oxidoreductase complex assembly factor 3)
- NDUFB11 (NADH:ubiquinone oxidoreductase subunit B11)
- NDUFS3 (NADH:ubiquinone oxidoreductase core subunit S3)
- NF2 (NF2, moesin-ezrin-radixin like (MERLIN) tumor suppressor)
- NHP2 (NHP2 ribonucleoprotein)
- PAM16 (presequence translocase associated motor 16)
- PDHB (pyruvate dehydrogenase E1 subunit beta)
- PGAM5 (PGAM family member 5, mitochondrial serine/threonine protein phosphatase)
- PHB1 (prohibitin 1)
- PHF5A (PHD finger protein 5A)
- PMPCB (peptidase, mitochondrial processing subunit beta)
- POLR2F (RNA polymerase II, I and III subunit F)
- PRDX5 (peroxiredoxin 5)
- PSMD14 (proteasome 26S subunit, non-ATPase 14)
- RAC1 (Rac family small GTPase 1)
- RALYL (RALY RNA binding protein like)
- RBM14 (RNA binding motif protein 14)
- RPLP1 (ribosomal protein lateral stalk subunit P1)
- RRP15 (ribosomal RNA processing 15 homolog)
- SAFB2 (scaffold attachment factor B2)
- SCFD1 (sec1 family domain containing 1)
- SCO1 (synthesis of cytochrome C oxidase 1)
- SDF4 (stromal cell derived factor 4)
- SEC24A (SEC24 homolog A, COPII component)
- SF3B4 (splicing factor 3b subunit 4)
- SNRPE (small nuclear ribonucleoprotein polypeptide E)
- SPIN1 (spindlin 1)
- SRSF10 (serine and arginine rich splicing factor 10)
- SRSF9 (serine and arginine rich splicing factor 9)
- STAU1 (staufen double-stranded RNA binding protein 1)
- STOML2 (stomatin like 2)
- TFAM (transcription factor A, mitochondrial)
- TMED1 (transmembrane p24 trafficking protein 1)
- TTC22 (tetratricopeptide repeat domain 22)
- VAPB (VAMP associated protein B and C)
- VDAC1 (voltage dependent anion channel 1)
- VDAC2 (voltage dependent anion channel 2)
- XYLT2 (xylosyltransferase 2)
- ZKSCAN2 (zinc finger with KRAB and SCAN domains 2)
